Organism: Homo sapiens
Source: Enrichr library Rummagene signatures
Set type: gene sets mined from supplementary tables of open-access papers
Resource: https://rummagene.com/

Labelled up (95):
BIRC3, PHLDA1, SLAMF1, PRNP, BCL2A1, BTG2, CD40LG, DDX21, TOP1, SEMA7A, RGCC, IL3, BATF, TNFSF14, RILPL2, MAP3K8, PIM3, XCL1, NFKBIA, KDM5B, NAMPT, TFRC, CCL1, SH2D2A, BACH2,
CCND2, CREM, REL, SOCS1, DUSP4, GZMH, NR4A1, NR4A3, ZFP36L1, FABP5P3, GZMB, NR4A2, SRGN, NFKBID, XCL2, CCL4, TRAF4, MAP2K3, RNF19A, IL2, SERPINB9, HSP90AB1, HSP90AB3P, TRAF1, IFNG,
GADD45B, CD69, ETS2, RGS16, BCL2L1, WDR43, CDK6, CSRNP1, IL31, CSF2, CD70, FABP5, CCL4L1, SLA, IL21R, EGR2, IL13, NINJ1, DUSP2, KDM6B, TNFRSF9, ZBTB32, SDC4, PLK3, CD200,
AREG, HSPH1, IER3, CD55, SDCBP, SFXN1, FASLG, FOS, TNFSF8, NOLC1, IL4, CD82, SLC7A5, TNF, IL2RA, RAB11FIP1, CFLAR, PRDX1, CCL4L2, HSPA5

Set: PMC9343810-Table 1.xls-Gene up-Intersection
Study: PMC9343810
